# melanosome

Organism: Mus musculus
Source: Gene Ontology annotations
Aspect: cellular component
Evidence codes: EXP inferred from experiment; IBA biological aspect of ancestor; IDA direct assay; IEA electronic annotation; IMP mutant phenotype; ISO sequence orthology; ISS sequence or structural similarity; TAS traceable author statement

A tissue-specific, membrane-bounded cytoplasmic organelle within which melanin pigments are synthesized and stored. Melanosomes are synthesized in melanocyte cells.

Genes annotated directly (25):
- Oca2 (oculocutaneous albinism II): is active in, IDA PMID:22718909; IMP PMID:22718909
- Myrip (myosin VIIA and Rab interacting protein): located in, IDA PMID:11964381; EXP PMID:12221080; IEA
- Tyrp1 (tyrosinase-related protein 1): is active in, IBA | located in, IDA PMID:22275436; IDA PMID:26620560; IDA PMID:27390154; IDA PMID:9918801
- Sgsm2 (small G protein signaling modulator 2): located in, IDA PMID:26620560; IEA; ISO
- Myo7a (myosin VIIA): located in, IDA PMID:14978221; IDA PMID:15572405
- Pmel (premelanosome protein): is active in, IBA | located in, IDA PMID:11266470; ISS; IEA; ISO
- Rab17 (RAB17, member RAS oncogene family): located in, IDA PMID:21291502; IEA
- Sytl1 (synaptotagmin-like 1): located in, IDA PMID:11773082
- Stx3 (syntaxin 3): located in, IDA (part of melanocyte) PMID:23549422
- Rab1a (RAB1A, member RAS oncogene family): located in, IDA PMID:22854043; IEA
- Lamp1 (lysosomal-associated membrane protein 1): located in, IDA PMID:11266470
- Rab32 (RAB32, member RAS oncogene family): is active in, IBA | located in, IDA PMID:26620560; IEA; ISO
- Mlph (melanophilin): located in, TAS PMID:11856727; IDA PMID:11887186; TAS PMID:12221080; IDA PMID:14730011; 3 more
- Rab38 (RAB38, member RAS oncogene family): is active in, IBA | located in, IDA PMID:26620560; IEA; ISO
- Hps4 (HPS4, biogenesis of lysosomal organelles complex 3 subunit 2): located in, IEA; ISO; ISS PMID:12663659
- Rab27b (RAB27B, member RAS oncogene family): is active in, IBA | located in, IEA; ISO
- Rab5a (RAB5A, member RAS oncogene family): located in, EXP PMID:25869668; IEA; ISO
- Ankrd27 (ankyrin repeat domain 27): located in, IDA PMID:19403694; IEA
- Mreg (melanoregulin): is active in, IBA | located in, IDA PMID:22275436; IEA
- Sytl2 (synaptotagmin-like 2): located in, IDA PMID:11773082
- Dct (dopachrome tautomerase): is active in, IBA | located in, IDA PMID:2169885; IDA PMID:26620560; IEA
- Myo5a (myosin VA): located in, IDA PMID:11886590; IDA PMID:11887186; IDA PMID:9133672; ISO
- Rab27a (RAB27A, member RAS oncogene family): is active in, IBA | located in, IDA PMID:11964381; IDA PMID:22275436; ISS; IEA; 1 more
- Rab9 (RAB9, member RAS oncogene family): located in, IDA PMID:26620560; IEA
- Tyr (tyrosinase): is active in, IBA | located in, IDA PMID:22275436; IDA PMID:26620560; IDA PMID:9918801; IEA

Genes annotated directly: located in, ISS; IEA; ISO (41):
Tpp1, Rac1, Pdia3, Hsp90aa1, Atp1a1, Ganab, Flot1, Ctns, Slc24a5, Dnajc5, Atp6v1g2, Slc3a2, Tfrc, Atp6v1b2, Tmed10, Rab5b, Mmp14, Rab5c, Ywhaz, Stom, Itgb1, Atp6v0a1, Snd1, Ywhae, Ppib,
Hsp90ab1, Cd63, Sec22b, Ran, Bace2, Ggh, Hspa5, Pdia6, Rab35, Tmem33, Hspa8, Gpr143, Cct4, Hsp90b1, Ctsb, Syngr1

Genes annotated directly: located in, IEA (10):
Anxa11 Anxa2 Anxa6 Cltc Ctsd Erp29 Fasn Myh11 Serpinf1 Sypl1

Genes annotated directly: located in, ISO (5):
- Bsg (basigin)
- Slc2a1 (solute carrier family 2 (facilitated glucose transporter), member 1)
- Rasl2-9 (RAS-like, family 2, locus 9)
- 1700009N14Rik (RIKEN cDNA 1700009N14 gene)
- Rpn1 (ribophorin I)

Genes annotated directly: located in, IEA; ISO (12):
- Gchfr (GTP cyclohydrolase I feedback regulator)
- Pdia4 (protein disulfide isomerase associated 4)
- Cnp (2',3'-cyclic nucleotide 3' phosphodiesterase)
- Pdcd6ip (programmed cell death 6 interacting protein)
- Mlana (melan-A)
- Mfsd12 (major facilitator superfamily domain containing 12)
- Apoe (apolipoprotein E)
- Calu (calumenin)
- Sdcbp (syndecan binding protein)
- Rab2a (RAB2A, member RAS oncogene family)
- Itgb3 (integrin beta 3)
- Capg (capping actin protein, gelsolin like)

Genes annotated directly: located in, ISS; IEA (8):
Ahcy, Atp1b3, Nap1l1, Ncstn, P4hb, Slc1a5, Trpv2, Ywhab

Further genes annotated to more specific terms (10):
- Atp7a (ATPase, copper transporting, alpha polypeptide)
- Th (tyrosine hydroxylase)
- Slc45a2 (solute carrier family 45, member 2)
- Canx (calnexin)
- Gpnmb (glycoprotein (transmembrane) nmb)
- Slc1a4 (solute carrier family 1 (glutamate/neutral amino acid transporter), member 4)
- Tpcn2 (two pore segment channel 2)
- Dtnbp1 (dystrobrevin binding protein 1)
- Rab7 (RAB7, member RAS oncogene family)
- Abcb6 (ATP-binding cassette, sub-family B member 6)

Identifier: GO:0042470
Parent terms: is a pigment granule
Child terms with annotated genes: melanosome membrane (23)
